Set: MIDGESTATIONAL CIRCULATING LEVELS OF PCBS
Species: Homo sapiens
Database: Enrichr library GWAS Catalog 2025
Set type: genes mapped to variants associated with a trait
Resource: https://www.ebi.ac.uk/gwas

Genes (13):
HS3ST3A1 CD164 MGAT5 TFAM CAVIN3 FST CEP57L1 BICC1 COX10 FMN1 SETMAR NDUFS4 SUMF1
